Organism: Mus musculus
Source: Gene Ontology annotations
Aspect: biological process
Evidence codes: IEA electronic annotation; IMP mutant phenotype; ISO sequence orthology

Genes annotated directly (2):
- Angptl3 (angiopoietin-like 3): involved in, IMP PMID:19542565; IEA; ISO
- Angptl4 (angiopoietin-like 4): involved in, IMP PMID:19542565; IEA; ISO

Further genes annotated to more specific terms (1):
Gpihbp1

GO term: regulation of chylomicron remodeling
Any process that modulates the rate, frequency, or extent of chylomicron remodeling. Chylomicron remodeling is the acquisition, loss or modification of a protein or lipid within a chylomicron, including the hydrolysis of triglyceride by lipoprotein lipase and the subsequent loss of free fatty acid.
Identifier: GO:0090318
Synonyms: regulation of chylomicron remodelling
Parent terms: is a regulation of cellular component organization; is a regulation of multicellular organismal process
Regulates: regulates chylomicron remodeling
Child terms with annotated genes: positive regulation of chylomicron remodeling (1)
